GO term: single-strand break-containing DNA binding
Species: Bos taurus
Database: Gene Ontology annotations
Description: Binding to damaged DNA containing single-strand breaks (SSBs).
Identifier: GO:1990165
Synonyms: single-strand break-containing damaged DNA binding; SSB-containing DNA binding
Parent terms: is a damaged DNA binding
Aspect: molecular function
Evidence codes: IBA biological aspect of ancestor; ISS sequence or structural similarity

Genes annotated directly (2):
- PARP1 (poly(ADP-ribose) polymerase 1): enables, ISS
- APTX (aprataxin): enables, IBA
